microRNA set: NONHSAG007316
Species: Homo sapiens
Database: miEAA, NPInter mature

microRNAs (11):
- hsa-miR-145-3p
- hsa-miR-185-3p
- hsa-miR-22-3p
- hsa-miR-324-3p
- hsa-miR-362-5p
- hsa-miR-4306
- hsa-miR-433-3p
- hsa-miR-4644
- hsa-miR-500b-5p
- hsa-miR-665
- hsa-miR-744-3p
